PMC2858157__F8
Homo sapiens, Harmonizome dataset PFOCR Pathway Figure Associations 2023

Reconstruction of Gene Regulatory Modules in Cancer Cell Cycle by Multi-Source Data Integration (Pathway Figure Optical Character Recognition, )

Study: PMC2858157
Link: https://pfocr.wikipathways.org/figures/PMC2858157__F8.html
Set type: pathway

Genes (14):
- RANGAP1 (Ran GTPase activating protein 1)
- HDAC3 (histone deacetylase 3)
- CDC6 (cell division cycle 6)
- CCNA2 (cyclin A2)
- CASP3 (caspase 3)
- EMP1 (epithelial membrane protein 1)
- PRIM2 (DNA primase subunit 2)
- DDX11 (DEAD/H-box helicase 11)
- CDC16 (cell division cycle 16)
- E2F1 (E2F transcription factor 1)
- CLSPN (claspin)
- AURKA (aurora kinase A)
- E2F2 (E2F transcription factor 2)
- NBPF15 (NBPF member 15)
